Organism: Homo sapiens
Source: Harmonizome dataset GO Biological Process Annotations
Set type: biological process
Association: gene-biological process associations from curated gene annotations
Measurement: association by literature curation

Genes (31):
FOSL1, ARID1A, PLCD3, AKT1, HEY2, PKD2, CCN1, NSDHL, OVOL2, HES1, PLCD1, PLG, FBXW8, SPINT1, SOCS3, JUNB, NFE2, RBPJ, ITGB8, RBM15, NOTCH2, NR2F2, HEY1, NCOA6, MAPK1,
HS6ST1, WNT2, FZD5, ESX1, MAP2K1, PKD1

Gene list: placenta blood vessel development
The process whose specific outcome is the progression of a blood vessel of the placenta over time, from its formation to the mature structure. (Gene Ontology, GO_0060674)
Link: http://amigo.geneontology.org/amigo/term/GO:0060674
